# STAT5A K562 HG19

Organism: Homo sapiens
Source: ChEA3, ENCODE ChIP-seq library
Content: genes bound by the factor in one ENCODE ChIP-seq experiment

Putative targets (200):
NSL1, H3-3B, FTL, MIR3193, H3C15, MIR4690, ZNF74, DGCR6L, CASS4, SLC39A3, NDUFV1, MIR4766, GOLGA2, ID1, SLC25A44, H2AC17, MIR148B, PGD, DNAJB2, TRIM58, CCRL2, BCL6, KLF1, H3C10, SWI5,
C1RL, HELB, NRDC, WDR25, MIR4252, PPP1R15A, CAT, PLEKHB2, LZTR1, MS4A3, CRKL, SRSF4, NR1H2, H3C12, AQP10, KEL, H3C14, PPIL2, MALAT1, SPINK4, SLC45A4, HMBS, H2AC8, VRK3, TMEM183A,
TLCD1, TFR2, SNHG3, ZNF425, RNF123, GYPA, SACK1A, TLE2, CPXM1, RTBDN, HEPH, TATDN3, DNAAF10, UCA1, H1-4, SLC1A5, SLC35E2A, EGFL7, IGF2BP3, NBPF1, GYPE, INHA, H2AC13, ARPC5L, E2F3,
ZNF207, INTS9, ING3, RFT1, NUP107, TMPRSS11F, RHCE, PRPSAP1, FABP5P3, GTF2IRD2B, GPCPD1, PIGC, RNU11, DNAJC9, CYB5R4, SPTLC1, MPDU1, CARS1, MED15, MAPK14, GP6, LINC00891, ITM2A, YIPF4, AMOTL1,
PROS1, TCP11L2, AASDH, ZNF276, EXO1, SERPINB1, YPEL1, C1RL-AS1, MIR632, H2BC8, MBTPS1, POLR3B, FRG1, COL6A5, MRPL40, ARF4, TRAF6, POU2F3, PANK3, RNU4ATAC, RHD, MIR4706, WARS1, ATP2B4, SLC25A51,
RHAG, OPHN1, ZNF473, GLB1, DAB2, ABCB8, TIMM10, THAP6, ESS2, MAP1LC3B2, ZNF83, RCHY1, PPOX, RNU12, H4C3, FKBPL, TMEM60, RHOBTB3, UBASH3A, HERC1, AQP8, SEC22B, UFD1, MIR648, EPB42,
HJV, MIR1205, TMEM87B, PRKAB1, TMEM183BP, H4C9, SPMIP8, TRIM6-TRIM34, ZNF398, HINT3, PHTF2, H3C2, H2AC6, MIB2, SLC35E2B, TMCO6, THAP7, THAP7-AS1, HMBOX1, PNO1, DDIT4, KMT2A, H2BC12, H2AC18, LRG1,
TOMM6, S100Z, CLIC2, PPARD, H2BC13, SOCS3, RNF145, NUCB1, ATP2C1, GNB1L, IMP3, ASIC4, FRG1BP, CA1, ZC3HC1, MKRN3, TTC32, ZNF197, GYPB, LYL1, TMEM131L, H2BC17, H2BC4, RCC1, TEKT4P2
